microRNA set: ZNF385B
Species: Homo sapiens
Database: miEAA, NPInter mature

microRNAs (19):
- hsa-miR-101-3p
- hsa-miR-323a-3p
- hsa-miR-466
- hsa-miR-33a-3p
- hsa-miR-3166
- hsa-miR-1262
- hsa-miR-339-3p
- hsa-miR-494-3p
- hsa-miR-4272
- hsa-miR-4282
- hsa-miR-155-3p
- hsa-miR-545-3p
- hsa-miR-3143
- hsa-miR-548c-3p
- hsa-miR-1324
- hsa-miR-409-3p
- hsa-miR-4307
- hsa-miR-3120-3p
- hsa-miR-624-3p
